cleidocranial dysplasia
Homo sapiens, DISEASES (Jensen lab), knowledge channel; confidence from 1 to 5

An osteochondrodysplasia that has material basis in mutations in the RUNX2 gene which results in undeveloped or absent located in clavicle along with delayed closing of fontanels in the located in skull.

Identifier: DOID:13994
Synonyms: CCD; CLCD1; cleidocranial digital dysostoses; cleidocranial digital dysostosis; cleidocranial dysostoses; cleidocranial dysostosis
Parent terms: is a autosomal dominant disease; is a osteochondrodysplasia; is a Craniofacial Abnormalities

Genes annotated directly (1):
- RUNX2 (RUNX family transcription factor 2): confidence 5, MedlinePlus
